# FAMILIAL CANCER OF BREAST

Organism: Homo sapiens
Source: Enrichr library ClinVar 2025
Set type: genes associated with a disease
Resource: https://www.ncbi.nlm.nih.gov/clinvar/

Genes (31):
TP53 CHEK2 HMMR FANCM ATM RECQL RAD51B MSH6 PPM1D BRCA1 CDC73 FZR1 MSH2 BARD1 PROC MUTYH RAD50 AKT1 DCTN5 EPCAM SLX4 PTEN BRCA2 CASP8 ESR1
ARTN PALB2 RAD54L RAD51C MLH1 BRIP1
